Phenotype: abnormal amygdala morphology
Species: Mus musculus
Database: Mouse Genome Informatics, Mammalian Phenotype annotations of single-gene genotypes
Description: any structural anomaly of the almond-shaped body of basal nuclei anterior to the inferior horn of the lateral ventricle of the brain, within the temporal lobe; this area is involved in aggression and fear responses
Identifier: MP:0000818
Synonyms: abnormal amygdaloid area morphology; abnormal amygdaloid body morphology; abnormal amygdaloid complex morphology; abnormal amygdaloid nuclear complex morphology; abnormal amygdaloid nuclear group morphology; abnormal amygdaloid nucleus morphology
Parent terms: is a abnormal limbic system morphology
Child terms with annotated genes: decreased amygdala size (2)

Genes whose perturbation gives this phenotype (13):
- Gm2a (GM2 ganglioside activator protein): Gm2a<tm1Rlp>/Gm2a<tm1Rlp> PMID:9223328
- Tbr1 (T-box brain transcription factor 1): Tbr1<tm1Jlr>/Tbr1<+> PMID:24441682
- Agtr2 (angiotensin II receptor, type 2): Agtr2<tm1Tin>/Y PMID:11384784
- Slc9a6 (solute carrier family 9 (sodium/hydrogen exchanger), member 6): Slc9a6<tm1Dgen>/Y PMID:21964919; Slc9a6<tm1Dgen>/Slc9a6<tm1Dgen> PMID:21964919; Slc9a6<tm1Dgen>/Slc9a6<+> PMID:26515654
- Nr2e1 (nuclear receptor subfamily 2, group E, member 1): Nr2e1<tm1Rtyu>/Nr2e1<tm1Rtyu> PMID:12571103; Nr2e1<tm1Gsc>/Nr2e1<tm1Gsc> PMID:9394001
- Naglu (alpha-N-acetylglucosaminidase (Sanfilippo disease IIIB)): Naglu<tm1Efn>/Naglu<tm1Efn> PMID:10588735
- Atp1a2 (ATPase, Na+/K+ transporting, alpha 2 polypeptide): Atp1a2<tm1Kwk>/Atp1a2<tm1Kwk> PMID:12805306
- Faah (fatty acid amide hydrolase): Faah<tm1.1Flee>/Faah<tm1.1Flee> PMID:25731744; Faah<tm1.1Flee>/Faah<+> PMID:25731744
- Zic2 (zinc finger protein of the cerebellum 2): Zic2<tm1Jaru>/Zic2<+> PMID:22355535
- Slitrk4 (SLIT and NTRK-like family, member 4): Slitrk4<tm1.1Jaru>/Y PMID:38736483
- Ntrk2 (neurotrophic tyrosine kinase, receptor, type 2): Ntrk2<tm1.1Tes>/Ntrk2<tm1.1Tes> PMID:19158294
- Manba (mannosidase, beta A, lysosomal): Manba<tm1Khf>/Manba<tm1Khf> PMID:16377659
- Agtr1a (angiotensin II receptor, type 1a): Agtr1a<tm1Unc>/Agtr1a<tm1Unc> PMID:11384784

Further genes annotated to more specific terms (2):
Shank3 Trim67
